OLIG1 (oligodendrocyte transcription factor 1)
Homo sapiens, ChEA3 tissue library, circulatory

Content: genes co-expressed with the factor in samples of this tissue

Co-expressed genes (300):
TRAV41 SPRR1B NXF2B OR6C65 CYP11B1 KRTAP13-4 TRIM49B SIX6 MBL2 KRTAP1-3 CU104787.1 TOX3 RP11-107P7.6 RP11-618I10.1 RP13-347D8.7 ANTXRLP1 DUX4L19 IGHJ6 DMRTC1B DMRTC1 IGHD CT476828.20 CTD-3187F8.6 TRAJ12 FAM30C
PDX1 DUX4L25 IGKJ5 SPATA31E2P OR4A6P RP5-945F2.1 OR5BR1P PPIAL4G PNPT1P2 IGKV2D-24 SPRR3 VN1R53P AC079248.1 CH17-224D4.1 TRAJ45 AC013439.4 RP11-432M8.5 BTBD19 TRIM71 AL121578.7 IGHV3-25 OR2H1 OR2W1 POU5F1P7 RP11-468N14.11
TRBV5-7 RP11-814E24.1 PPP1R26P3 FGA GOLGA2P9 RP11-93H10.1 AC245015.1 ZNF585B RP11-436M15.1 GHC-1077H7.2 NOS2P4 CH17-212P11.5 KCNJ6 TNFRSF13B FAM9A GABRA2 MROH7 CYP4F9P HAUS8P1 OR11J2P RP1-197J16.2 RP11-529A4.16 RP13-24G8.2 SYF2P1 VN1R104P
GABRA1 HMGB3P20 AC004019.10 SAGE2P HLA-F WDR87 RP3-428A13.1 ARRDC5 RBM47 PIPSL HLA-V RP1-292L20.2 TARM1 RP11-702C7.2 RP11-170L3.6 RP11-361M4.1 ATP5PBP4 CTD-2351A8.1 IGHV3-57 KRTAP5-6 MTND4LP20 PRAMEF15 PRAMEF26 RP11-363G10.3 RP13-644M16.4
UBQLN1P1 NUPR1 RP11-501H19.2 OR4K6P TXNL1P1 FAM90A10 OR5I1 TRBV7-4 KRT26 RP11-529O20.2 POU2AF1 RP11-844G16.1 LINGO3 PRPS1P1 C9orf152 OR6N2 REG3A MS4A1 IGKV1-33 CCER1 USP17L9P MTND2P11 SAGE4P TRIM15 SBK1
PEX12P1 ADGRF2P BORCS8 SEPTIN7P2 TRBV19 HMGB1P17 MTND6P10 GRM2 RP11-404K5.2 CRNN AC009237.13 AC009237.5 AC130464.1 AC151960.1 IGKV3D-25 NR1H5P OR14C36 OR2U1P OR51H2P PDCL2P1 RP11-323C15.1 RP11-432M8.20 RP11-529A4.9 HSPE1P26 OR6C66P
RP11-321E2.2 LARP1BP3 CR2 IGHJ3P C12orf42 TNRC18P3 IGKV6-21 ADAP1 TRAJ19 NANOGP10 OR4H12P IGKV1D-12 RP11-633G11.1 IFT81 AC114783.1 SALL4P2 CFAP70 OR4F15 RP11-598D12.5 RP11-249L12.1 MTND1P26 GPRC5A AC144838.2 IGKJ4 PGAM4P2
MUC7 IGLV6-57 CD19 PDP2 TRAJ13 GABRA3 TRAJ39 E2F4P1 CCDC182 VN1R32P TRAV38-1 GPC2 USP17L22 TRGJP1 MAGEB18 ZNF19 RP4-673D20.5 MUC5B DCANP1 NMNAT1P3 RP11-405F3.2 GOLGA2 RP11-647P12.2 MTCYBP11 IGKV2-30
IGHV3-73 TRAJ33 FDCSP GOT2P1 SLC12A5 MUC17 TRBJ1-3 RP5-1174J21.2 RPL31P54 BANK1 CSH1 TMEM78 REG1A RP11-578F21.4 DUX4L18 IGHV3-53 MLECP1 GOLGA6L2 AC009784.4 CFAP65 SLC5A12 LYZL6 TRBV7-7 AC067945.3 HMGN1P8
PRAMEF5 TNRC18P2 SRRM4 FRG2IP ALB RP11-368M16.7 SMG1P7 TMCO5B KRTAP24-1 AC073143.1 ACNATP CTC-457E21.5 ELL2P4 GAGE12H IGLV3-30 LLNLF-191E4.2 MTCO2P7 OR11Q1P OR2AS2P OR5T2 OR6D1P OR7E160P RP1-253B10.2 RP11-104D21.2 RP11-291C6.1
RP11-419C19.3 RP11-432M8.16 RP11-715G15.2 RP13-34L8.8 RPL23AP54 SAA3P SPRR1A TRGV11 CDRT15P2 MYO3A REG1B RP5-1050K3.3 IGKJ2 RP11-815I9.3 BNIP3P2 IGHV1-24 CH507-254M2.5 RP11-188P8.3 TNR RP11-496I2.7 UBQLN4P2 QTRT1P1 CXCL13 FAM90A13 TRIM53BP
KCNK6 REXO1L2P GAD2 OR52E7P OR51A6P RP11-1003J3.1 OR51Q1 KLK4 PABPC1P6 CTNNA2 IGHV3-32 NDP RP11-111A24.2 C3orf22 IGKV1-5 RP11-362I1.2 PCYT1B RP11-428G5.4 KIR2DL4 RPL9P33 AL590235.1 TRBJ1-2 FAM30B TTBK1 OR51F5P
